sensory perception
Rattus norvegicus, Gene Ontology annotations

The series of events required for an organism to receive a sensory stimulus, convert it to a molecular signal, and recognize and characterize the signal. This is a neurological process.

Identifier: GO:0007600
Parent terms: is a nervous system process
Child terms with annotated genes: sensory perception of chemical stimulus (1471); proprioception (5); sensory perception of pain (99); sensory processing (2); detection of stimulus involved in sensory perception (1433); sensory perception of temperature stimulus (43); sensory perception of light stimulus (140); sensory perception of mechanical stimulus (304); equilibrioception (9); sensory perception of itch (10)
Aspect: biological process
Further genes annotated only to more specific terms: 1967
Evidence codes: IBA biological aspect of ancestor; IEA electronic annotation; ISO sequence orthology

Genes annotated directly (8):
- Ulk4 (unc-51 like kinase 4): acts upstream of or within, ISO
- Myo7a (myosin VIIA): acts upstream of or within, ISO
- Sag (S-antigen visual arrestin): involved in, IBA
- Arrb1 (arrestin, beta 1): involved in, IBA; IEA
- Nxnl2 (nucleoredoxin-like 2): involved in, IEA
- Bbs4 (Bardet-Biedl syndrome 4): involved in, IEA
- ENSRNOG00000063241: involved in, IBA
- Arrb2 (arrestin, beta 2): involved in, IEA
